Organism: Homo sapiens
Source: Probes & Drugs

Targets (5):
- CLK1 (CDC like kinase 1): biochemical pActivity 8.32
- CLK2 (CDC like kinase 2): biochemical pActivity 10.02
- CLK3 (CDC like kinase 3): biochemical pActivity 8.19
- CLK4 (CDC like kinase 4): biochemical pActivity 9.21
- DYRK1A (dual specificity tyrosine phosphorylation regulated kinase 1A): biochemical pActivity 8.15

Compound: T025
